integrin alpha7-beta1 complex
Homo sapiens, Gene Ontology annotations

An integrin complex that comprises one alpha7 subunit and one beta1 subunit.

Identifier: GO:0034677
Synonyms: alpha7-beta1 integrin complex
Parent terms: is a integrin complex
Aspect: cellular component
Evidence codes: IEA electronic annotation

Genes annotated directly (1):
- ITGB1 (integrin subunit beta 1): part of, IEA
